eya-1
Caenorhabditis elegans, WormEnrichr library PPI Hubs BioGRID 2018

Set type: interaction partners of the named gene

Genes (74):
- C35E7.2 (Reverse transcriptase domain-containing protein)
- T04H1.5 (G patch domain-containing protein 11)
- F14F9.4 (IBR domain-containing protein)
- ntl-2.2 (NOT2/NOT3/NOT5 C-terminal domain-containing protein)
- rle-1 (Regulation of longevity by E3 ubiquitin-protein ligase)
- C14C11.2 (YDG domain-containing protein)
- lst-1 (Lateral signaling target 1 protein)
- H28G03.2 (WW domain-binding protein 11)
- rad-54.L2 (Helicase ARIP4;Helicase ATP-binding domain-containing protein)
- gla-3 (C3H1-type domain-containing protein)
- lin-66 (GATA-type domain-containing protein)
- ham-2 (Zinc finger protein ham-2)
- gmps-1 (putative GMP synthase)
- egl-27 (Egg-laying defective protein 27;GATA-type domain-containing protein)
- F54C8.7 (AH domain-containing protein)
- ZK973.9 (SS18 N-terminal domain-containing protein)
- cfim-2 (Cleavage and polyadenylation specificity factor subunit 6;RRM domain-containing protein)
- F54D8.6 (C2H2-type domain-containing protein)
- gld-3 (Defective in germ line development protein 3)
- ceh-33 (Homeobox protein ceh-33)
- tfg-1 (Protein tfg-1)
- dmd-6 (DM domain-containing protein)
- meg-1 (Protein meg-1)
- srd-73 (Serpentine Receptor, class D (Delta))
- Y54G2A.26 (Ashwin;Histone acetyltransferase)
- C53C7.3 (uncharacterized protein)
- asd-1 (RRM domain-containing protein)
- asd-2 (K Homology domain-containing protein;RNA-binding protein asd-2)
- ptb-1 (RRM domain-containing protein)
- B0478.3 (uncharacterized protein)
- clpf-1 (Clp1 C-terminal domain-containing protein;Protein clpf-1)
- sem-4 (Spalt-like protein sem-4)
- bckd-1B (2-oxoisovalerate dehydrogenase subunit beta, mitochondrial)
- fox-1 (Sex determination protein fox-1)
- nhr-13 (Nuclear hormone receptor family member nhr-13)
- lys-6 (LYSozyme)
- lec-10 (Galectin)
- uso-1 (Uso1_p115_head domain-containing protein)
- K02E10.4 (uncharacterized protein)
- atf-2 (Transcription factor atf-2)
- Y119C1A.1 (RanBP2-type domain-containing protein)
- wrt-2 (WaRThog (hedgehog-like family))
- ntl-4 (CCR4-NOT transcription complex subunit 4)
- ntl-2.1 (NOT2/NOT3/NOT5 C-terminal domain-containing protein)
- scrm-7 (Phospholipid scramblase)
- brp-1 (uncharacterized protein)
- sel-8 (Protein lag-3)
- F20A1.6 (DUF148 domain-containing protein;Spore coat protein)
- mab-5 (Homeobox protein mab-5)
- C02F12.8 (uncharacterized protein)
- pop-1 (Protein pop-1)
- npp-9 (Nuclear Pore complex Protein)
- F57G12.2 (C2H2-type domain-containing protein;Spt4 domain-containing protein)
- unc-11 (Phosphatidylinositol-binding clathrin assembly protein unc-11)
- imb-2 (Importin N-terminal domain-containing protein)
- pugs-9 (Protein Upregulated in Glial Subsets)
- unc-39 (Homeobox protein unc-39)
- F53E4.1 (Kelch domain-containing protein 10;Kelch domain-containing protein 3)
- C09G1.4 (uncharacterized protein)
- T25E4.1 (uncharacterized protein)
- taf-1 (Bromo domain-containing protein;Transcription initiation factor TFIID subunit 1)
- nap-1 (Nucleosome assembly protein 1-like 1)
- fozi-1 (Formin-homology and zinc finger domains protein 1)
- pygo-1 (BZIP domain-containing protein;SH3 domain-containing protein)
- afd-1 (Afadin;FHA domain-containing protein;PDZ domain-containing protein)
- ZK121.2 (R3H domain-containing protein)
- meg-2 (Protein meg-2)
- mec-8 (RRM domain-containing protein)
- kin-10 (Casein kinase II subunit beta)
- sec-31 (WD_REPEATS_REGION domain-containing protein)
- C16B8.3 (Annexin A7)
- swsn-1 (SANT domain-containing protein;SWI/SNF complex subunit SMARCC2;SWIRM-assoc_1 domain-containing protein)
- dyc-1 (Dystrophin-like protein 1)
- pqn-59 (Prion-like (glutamine/asparagine-rich) domain bearing protein pqn-59)
